GO term: regulation of exit from mitosis
Species: Sus scrofa
Database: Gene Ontology annotations
Description: Any process involved in the progression from anaphase/telophase to G1 that is associated with a conversion from high to low mitotic CDK activity.
Identifier: GO:0007096
Parent terms: is a regulation of mitotic cell cycle phase transition
Regulates: regulates exit from mitosis
Child terms with annotated genes: negative regulation of exit from mitosis (1); positive regulation of exit from mitosis (2)
Aspect: biological process
Evidence codes: IBA biological aspect of ancestor; IEA electronic annotation

Genes annotated directly (3):
- CDC14B (cell division cycle 14B): involved in, IBA
- ZW10 (zw10 kinetochore protein): involved in, IEA
- MAD2L1BP (MAD2L1 binding protein): involved in, IEA

Further genes annotated to more specific terms (3):
- BIRC5 (baculoviral IAP repeat containing 5)
- RGCC (regulator of cell cycle)
- UBE2C (ubiquitin conjugating enzyme E2 C)
